# telomeric D-loop binding (GO:0061821)

Organism: Mus musculus
Source: miEAA, GO Annotations indirect mature

microRNAs (12):
- mmu-miR-452-3p
- mmu-miR-466d-5p
- mmu-miR-466h-5p
- mmu-miR-466i-5p
- mmu-miR-466j
- mmu-miR-466k
- mmu-miR-466l-5p
- mmu-miR-466m-5p
- mmu-miR-466n-5p
- mmu-miR-5104
- mmu-miR-669m-5p
- mmu-miR-871-5p
